Organism: Mus musculus
Source: Gene Ontology annotations
Aspect: biological process
Evidence codes: IDA direct assay; ISO sequence orthology

Genes annotated directly (1):
- Pax4 (paired box 4): involved in, IDA PMID:22570716; ISO

GO term: intestinal enterochromaffin enteroendocrine cell differentiation
The process in which relatively unspecialized cells acquire specialized structural and/or functional features of an intestinal enterochromaffin enteroendocrine cell. Enterochromaffin enteroendocrine cells are found in the gastrointestinal mucosa and secrete serotonin and some neurotransmitters including enkephalins and substance P.
Identifier: GO:7770020
Synonyms: type EC enteroendocrine cell differentiation
Parent terms: is a enteroendocrine cell differentiation; is a neuroendocrine cell differentiation
